# transferase activity, transferring alkyl or aryl (other than methyl) groups

Organism: Candida tropicalis MYA-3404
Source: Gene Ontology annotations
Aspect: molecular function
Evidence codes: IEA electronic annotation

Catalysis of the transfer of an alkyl or aryl (but not methyl) group from one compound (donor) to another (acceptor).

Genes annotated directly: enables, IEA (7):
- ARO1 (Aro1p)
- CTRG_02339 (ditrans,polycis-polyprenyl diphosphate synthase)
- CTRG_03510 (undecaprenyl diphosphate synthase family protein)
- CTRG_03511 (uncharacterized protein)
- ERG9 (bifunctional farnesyl-diphosphate farnesyltransferase/squalene synthase)
- MET15 (bifunctional cysteine synthase/O-acetylhomoserine aminocarboxypropyltransferase)
- RER2 (ditrans,polycis-polyprenyl diphosphate synthase)

Further genes annotated to more specific terms (16):
RIB5, THI6, BET2, ARO4, CDC43, ARO3, FOL1, ECM4, RAM2, BET4, SAM2, CTRG_05785, HEM3, CTRG_05324, CTRG_00284, RIB4

Identifier: GO:0016765
Synonyms: transferase activity, transferring alkyl or aryl groups, other than methyl groups
Parent terms: is a transferase activity
Child terms with annotated genes: 6,7-dimethyl-8-ribityllumazine synthase activity (1); 3-deoxy-7-phosphoheptulonate synthase activity (2); 3-phosphoshikimate 1-carboxyvinyltransferase activity (1); O-acetylhomoserine aminocarboxypropyltransferase activity (1); dihydropteroate synthase activity (1); glutathione transferase activity (2); hydroxymethylbilane synthase activity (1); methionine adenosyltransferase activity (1); prenyltransferase activity (8); riboflavin synthase activity (1); thiamine-phosphate diphosphorylase activity (1)
